Organism: Homo sapiens
Source: Harmonizome dataset HMDB Metabolites of Enzymes
Set type: metabolite
Association: protein-metabolite associations by manual literature curation
Measurement: association by literature curation

Genes (77):
- MOGAT2 (monoacylglycerol O-acyltransferase 2)
- ATP8B2 (ATPase phospholipid transporting 8B2)
- PLA2G2C (phospholipase A2 group IIC)
- PLD1 (phospholipase D1)
- PLD6 (phospholipase D family member 6)
- BDH1 (3-hydroxybutyrate dehydrogenase 1)
- PLTP (phospholipid transfer protein)
- PLA2G4C (phospholipase A2 group IVC)
- PLA2G12B (phospholipase A2 group XIIB)
- ATP10D (ATPase phospholipid transporting 10D (putative))
- SCGB1A1 (secretoglobin family 1A member 1)
- LPCAT3 (lysophosphatidylcholine acyltransferase 3)
- PLA2G12A (phospholipase A2 group XIIA)
- PCTP (phosphatidylcholine transfer protein)
- ATP10A (ATPase phospholipid transporting 10A (putative))
- ARFGAP1 (ARF GTPase activating protein 1)
- PLA2G1B (phospholipase A2 group IB)
- PLA2G4A (phospholipase A2 group IVA)
- CLC (Charcot-Leyden crystal galectin)
- ATP8A1 (ATPase phospholipid transporting 8A1)
- PLD3 (phospholipase D family member 3)
- ATP11C (ATPase phospholipid transporting 11C (ATP11C blood group))
- LPCAT1 (lysophosphatidylcholine acyltransferase 1)
- ATP8B3 (ATPase phospholipid transporting 8B3)
- PITPNM3 (PITPNM family member 3)
- PEMT (phosphatidylethanolamine N-methyltransferase)
- PLA2G4E (phospholipase A2 group IVE)
- PEBP4 (phosphatidylethanolamine binding protein 4)
- LYPLA1 (lysophospholipase 1)
- PLA2G10 (phospholipase A2 group X)
- PCYT1A (phosphate cytidylyltransferase 1A, choline)
- PLSCR4 (phospholipid scramblase 4)
- ATP8A2 (ATPase phospholipid transporting 8A2)
- LRAT (lecithin retinol acyltransferase)
- CEPT1 (choline/ethanolamine phosphotransferase 1)
- SGMS2 (sphingomyelin synthase 2)
- PLSCR3 (phospholipid scramblase 3)
- PCYT1B (phosphate cytidylyltransferase 1B, choline)
- PEBP1 (phosphatidylethanolamine binding protein 1)
- LPCAT2 (lysophosphatidylcholine acyltransferase 2)
- SGMS1 (sphingomyelin synthase 1)
- PLA2G2F (phospholipase A2 group IIF)
- PITPNA (phosphatidylinositol transfer protein alpha)
- PITPNM2 (phosphatidylinositol transfer protein membrane associated 2)
- ATP8B1 (ATPase phospholipid transporting 8B1)
- ABCB4 (ATP binding cassette subfamily B member 4)
- PLD2 (phospholipase D2)
- PTDSS1 (phosphatidylserine synthase 1)
- PLSCR2 (phospholipid scramblase 2)
- PITPNB (phosphatidylinositol transfer protein beta)
- PLA2G2E (phospholipase A2 group IIE)
- ATP10B (ATPase phospholipid transporting 10B (putative))
- PLA2G15 (phospholipase A2 group XV)
- PLA2G4B (phospholipase A2 group IVB)
- CHPT1 (choline phosphotransferase 1)
- PLA2G5 (phospholipase A2 group V)
- PLA2G2D (phospholipase A2 group IID)
- PLSCR5 (phospholipid scramblase family member 5)
- LYPLA2 (lysophospholipase 2)
- ATP11A (ATPase phospholipid transporting 11A)
- ATP11B (ATPase phospholipid transporting 11B (putative))
- APOA5 (apolipoprotein A5)
- PLA2G3 (phospholipase A2 group III)
- PLB1 (phospholipase B1)
- PITPNM1 (phosphatidylinositol transfer protein membrane associated 1)
- PLA2G6 (phospholipase A2 group VI)
- PLD4 (phospholipase D family member 4)
- CHKA (choline kinase alpha)
- PNPLA6 (patatin like domain 6, lysophospholipase)
- PLSCR1 (phospholipid scramblase 1)
- ATP9A (ATPase phospholipid transporting 9A)
- LCAT (lecithin-cholesterol acyltransferase)
- ATP8B4 (ATPase phospholipid transporting 8B4 (putative))
- PLA2G4D (phospholipase A2 group IVD)
- PLA2G4F (phospholipase A2 group IVF)
- PLA2G2A (phospholipase A2 group IIA)
- PLCD3 (phospholipase C delta 3)

Gene list: PC(18:1(9Z)/16:1(9Z))
Link: http://www.hmdb.ca/metabolites/HMDB08101
